cystathioninuria
Xenopus laevis, Alliance of Genome Resources disease annotations

An amino acid metabolic disorder that is characterized by elevated plasma and urinary cystathionine levels that has material basis in autosomal recessive inheritance of homozygous or compound heterozygous mutation in the gene encoding cystathionine gamma-lyase (CTH) on chromosome 1p31.

Identifier: DOID:0090142
Synonyms: cystathionase deficiency; cystathione gamma-lyase deficiency syndrome; gamma-cystathionase deficiency
Parent terms: is a autosomal recessive disease; is a amino acid metabolic disorder; is a hyperhomocysteinemia
Evidence codes: IEA electronic annotation

Associated genes (2):
- cth.L (cystathionine gamma-lyase L homeolog): implicated via orthology, IEA based on CTH (Hsa)
- cth.S (cystathionine gamma-lyase S homeolog): implicated via orthology, IEA based on CTH (Hsa)
